Organism: Homo sapiens
Source: ChEA3 tissue library, cervix
Content: genes co-expressed with the factor in samples of this tissue

Co-expressed genes (300):
RP11-126M14.1, C1orf87, ADORA3, RPL36P20, DEFA4, RP11-34E5.4, KIR2DS1, RP11-341D18.6, RPL17P45, RPL26P34, OFD1P15Y, KCTD9P3, RPL18AP14, MMEL1, TOMM20P2, MTCYBP22, C12orf56, CISD1P1, RPL7P2, CEACAM4, RP11-155G14.1, OR9A4, RPL23AP72, RPS3AP14, PIP,
AP000797.1, PMM2P1, CPN1, RP11-793K1.1, RP11-558F24.2, RP11-320A16.1, HMGB1P17, ITLN1, SPRR2B, RP11-234N17.1, RP3-329A5.1, COX6B1P3, GPX6, RP4-612B18.1, RP11-379B18.1, RPS7P5, RP11-428L21.2, RP11-449H3.2, RP11-227H15.7, AC104076.2, KLF2P2, RPL23AP83, RP13-228J13.5, RP11-151H2.3, RP11-290L7.3,
RP1-102G20.2, RP11-59H7.1, TNNT3, UNC93B6, HNRNPA3P4, BCLAF1P1, CIB3, RPL7P27, RP1-22N22.1, ATP5PDP1, RP11-463H24.1, NPM1P41, RP11-176H8.3, RP11-389O22.5, RP11-289K10.1, MS4A3, BLACE, AC104308.2, RP11-509M23.1, HSPE1P6, RPL30P4, RP3-521E19.3, SEZ6L, BEND5, LGALS12,
PSMA6P1, HNRNPA1P25, MTCO2P2, AC090804.1, RPL13AP2, RP11-55K22.2, TMEM233, CCDC89, TERB2, KRT8P10, WASF4P, RPS24P16, FABP5P3, NPM1P38, MTND3P12, RP11-507E23.1, FNDC5, NAPSB, RP11-321A17.3, RPL3P10, HBB, RP5-827C21.1, MEIG1, RP11-253E3.1, TCP1P1,
USP50, SSX13P, NXNL1, DNAH10, RPL14P3, AC018463.5, ACRBP, RP11-327P2.7, C10orf53, PCDHB19P, ARGFXP1, RP11-537I16.2, PDCL3P4, CACNA1B, C10orf105, RP11-157F20.1, SH2D1B, RPL23AP21, RP11-724O16.1, CX3CR1, PF4, UPF3AP3, KCNQ3, DRC5, TDRD1,
RP11-548H18.2, TRPC5, RPS15AP6, CFAP90, PIGFP2, BDP1P, FDPSP2, RPL4P4, HNRNPCP4, RP11-177C12.1, ZNF671, PPP1R42, GLT1D1, FSCN3, ATP6V1G2-DDX39B, UBXN10, RPL7AP31, MUSTN1, CLC, FNDC3CP, RPS24P8, CD1D, GAPDHP70, FRG1EP, RP11-401E5.2,
CTC-421K24.1, CIMAP3, MOG, ZNF223, SVBP, SLC22A16, FAM163A, PLA2G10, CCDC7, XXBAC-BPG541D20.6, DTX1, RP11-108B14.4, TUBBP1, CHRNA2, SUGT1P2, OR6R2P, RP11-1012A1.7, ABRA, BANK1, RPL3P9, RPS2P44, FAM124B, AC006042.8, BOLL, RP11-219I21.1,
GPX7, CDK20, RP11-343B5.1, CYSLTR2, TBX19, RP1-179N16.3, AGR3, TSKS, G6PC1, TAF1L, RTP4, IL19, SDR16C6P, BRAFP1, SEC63P1, CAPSL, RP11-380G5.3, VPREB3, RP5-874C20.8, C11orf21, CERKL, RP11-36C20.1, RBMY2FP, AGO4, MTCYBP23,
RPL7AP30, RTN1, FCER1A, GLULP3, CRISP2, CTC-512J14.5, RP4-635E18.9, HNRNPRP1, HMGB1P14, CLNK, RP5-935K16.2, ANKRD30BP2, ZIC1, C5, RPL32P29, TPMTP1, IGHVII-23-1, FAM133DP, ECT2L, ACY3, ENPP5, AC138645.2, DMRT1, RP11-118F2.2, HMGB1P11,
MCUB, OMA1, RNF135, RPLP1P6, MAP3K19, NPM1P23, XXBAC-BCX360G3.2, XXBAC-BPG554J19.2, SPAG17, KCNH7, AZU1, RP11-193E15.4, MMP13, REM2, RP3-445O10.1, GPR160, RP11-686D22.7, CTAGE11P, FRAT1, RP11-401N16.2, ROPN1L, GRK3, AC016894.1, AC015688.3, RPL12P28,
RP11-218F4.2, RPL37P6, NPM1P37, RPL21P71, PRDM16, DDO, DYNLRB2, CNTN3, RPS20P24, IKZF1, OSTN, RP11-481E4.1, DCANP1, RPL34P17, CD200R1, TLR8, LPAR6, DNAAF11, NDUFB4P11, RPL7P24, CYP3A4, LST1, IQCK, GJD4, AC016708.2,
ANKRD55, TATDN1P1, CFAP43, SELP, RNF130, GPR34, KCNA2, S100Z, SPRR2E, PMP2, S1PR3, ANKUB1, RPL21P120, SIRPB2, ANO7L1, RP1-217P22.2, KIT, VCPKMT, PRAM1, RPL21P111, JMJD7, IL2RB, UTY, TMEM242, FCRLA

Transcription factor: EBF2 (EBF transcription factor 2)
